peptidoglycan turnover
Pseudomonas aeruginosa PAO1, Gene Ontology annotations

The continual breakdown and regeneration of peptidoglycan required to maintain the bacterial cell wall. Peptidoglycans consist of long glycan strands of alternating residues of beta-(1,4) linked N-acetylglucosamine and N-acetylmuramic acid, cross-linked by short peptides.

Identifier: GO:0009254
Synonyms: murein turnover
Parent terms: is a peptidoglycan metabolic process
Aspect: biological process
Evidence codes: IBA biological aspect of ancestor; IDA direct assay; IEA electronic annotation; ISS sequence or structural similarity

Genes annotated directly (8):
- ampD (N-acetyl-anhydromuranmyl-L-alanine amidase): involved in, IBA
- ampDh2 (protein AmpDh2): involved in, IBA
- ampDh3 (protein AmpDh3): involved in, IBA
- mpl (UDP-N-acetylmuramate:L-alanyl-gamma-D-glutamyl-meso-diaminopimelate ligase): involved in, IBA; IEA
- nagZ (beta-hexosaminidase): involved in, IBA; IEA
- PA1171 (transglycosylase): involved in, ISS PMID:11790124
- PA3992 (hypothetical protein): involved in, IDA PMID:27035839
- PA5198 (LD-carboxypeptidase): involved in, IBA; IEA

Genes annotated directly: involved in, IEA (6):
PA3172, PA1222, PA0667, PA0596, PA0666, PA0597
